Organism: Homo sapiens
Source: singleCellBase
Tissue: Colon

Markers, PMID 31730855 (36):
ASCL2 BBLN CD200 CD4 CD59 CEBPA CORO1B CTLA4 CTSB CXCL13 CXCR5 ELAPOR1 FBLN7 GK GNG4 HEYL IL21 IL6R IL6ST KSR2 LINC01 LINC01281 MAF MAGEH1 MYL6B
PDCD1 POU2AF1 PPP1CC PVALB SLC7A10 SLC9A9 SMCO4 TBC1D4 TIAM1 TIGIT TOX2

Markers, PMID 31730855 (36):
PDCD1 POU2AF1 MAF CEBPA TOX2 ASCL2 GK CXCL13 KSR2 GNG4 TBC1D4 MYL6B CORO1B CXCR5 SLC7A10 CD200 LINC01 CTSB HEYL SLC9A9 FBLN7 TIGIT CTLA4 IL6R ELAPOR1
LINC01281 CD59 MAGEH1 BBLN PVALB TIAM1 SMCO4 CD4 PPP1CC IL21 IL6ST

Cell type: Tfh, Colon
Papers: Mucosal Profiling of Pediatric-Onset Colitis and IBD Reveals Common Pathogenics and Therapeutic Pathways
